Relations of Homo sapiens GLOD4 in curated interaction databases, through Pathway Commons

GLOD4 interacts with AAR2 (BioGRID) [PMID 28515276]; ACO2 (BioGRID) [PMID 31536960]; ADA (BioGRID) [PMID 31536960]; ADPRS (BioGRID) [PMID 31536960]; ALDOC (BioGRID) [PMID 26344197]; APP (BioGRID) [PMID 21832049]; ARCN1 (BioGRID) [PMID 31536960]; ARHGAP35 (BioGRID) [PMID 32203420]; ARHGEF10L (BioGRID) [PMID 32203420]; ARHGEF5 (BioGRID) [PMID 32203420]; BCL2L1 (IntAct/BioGRID) [PMID 21900206]; BIRC3 (BioGRID) [PMID 30948266]; CDH1 (BioGRID) [PMID 25468996]; CFTR (IntAct) [PMID 36012204]; CLIC1 (BioGRID) [PMID 31536960]; CMPK1 (BioGRID) [PMID 31536960]; COA7 (BioGRID) [PMID 31536960]; DAZAP1 (BioGRID) [PMID 26344197]; DDAH1 (BioGRID) [PMID 31536960]; DTX3L (BioGRID) [PMID 32937373]; DTX4 (BioGRID) [PMID 32937373]; EFTUD2 (BioGRID) [PMID 28515276]; ELAVL1 (BioGRID) [PMID 19322201]; EZH2 (BioGRID) [PMID 36517590]; FDX1 (BioGRID) [PMID 31536960].
GLOD4 interacts with FEN1 (BioGRID) [PMID 31536960]; FH (BioGRID) [PMID 26344197]; FKBP1B (BioGRID) [PMID 26344197]; FKBP2 (BioGRID) [PMID 26344197]; GAPDH (BioGRID) [PMID 26344197]; GCSH (BioGRID) [PMID 31536960]; GLO1 (BioGRID) [PMID 26344197]; GLRX5 (BioGRID) [PMID 26344197]; GMPPB (BioGRID) [PMID 26344197]; GOT1 (BioGRID) [PMID 26344197]; GPI (BioGRID) [PMID 31536960]; HINT2 (BioGRID) [PMID 31536960]; HSPA8 (BioGRID) [PMID 32687490]; HSPB1 (BioGRID) [PMID 26344197]; HSPD1 (BioGRID) [PMID 26344197]; IKBKE (IntAct) [PMID 17353931]; LRRK2 (BioGRID) [PMID 31046837]; LTB4R2 (IntAct/BioGRID) [PMID 28298427]; MAPT (IntAct) [PMID 35063084]; MAX (IntAct/BioGRID) [PMID 24981860]; MCC (IntAct) [PMID 17353931]; MYD88 (BioGRID) [PMID 33961781]; NAA40 (BioGRID) [PMID 33916271]; NANS (BioGRID) [PMID 26344197]; NDUFAB1 (BioGRID) [PMID 31536960].
GLOD4 interacts with NECAP2 (BioGRID) [PMID 35271311]; NNMT (BioGRID) [PMID 26344197]; NR4A1 (IntAct/BioGRID) [PMID 21900206]; NRG1 (BioGRID) [PMID 33961781]; NUDT9 (HPRD) [PMID 12897971]; NUP43 (BioGRID) [PMID 32344865]; PAICS (BioGRID) [PMID 26344197]; PCBP1 (BioGRID) [PMID 26344197]; PDCD6IP (BioGRID) [PMID 26344197]; PGLS (BioGRID) [PMID 31536960]; PGM1 (BioGRID) [PMID 31536960]; PIH1D1 (BioGRID) [PMID 28515276]; PNRC2 (IntAct/BioGRID) [PMID 21900206]; PPIL3 (BioGRID) [PMID 26344197]; PRC1 (BioGRID) [PMID 31586073]; PRDX2 (BioGRID) [PMID 26344197]; SAR1B (BioGRID) [PMID 35271311]; SCLT1 (IntAct/BioGRID) [PMID 26638075]; SDHA (BioGRID) [PMID 26344197]; SERPINB5 (BioGRID) [PMID 26344197]; SNCA (BioGRID) [PMID 36634849]; SNX3 (BioGRID) [PMID 26344197]; SOD1 (BioGRID) [PMID 26344197]; SOX2 (BioGRID) [PMID 34732716]; TALDO1 (BioGRID) [PMID 26344197].
GLOD4 interacts with TENT5C (BioGRID) [PMID 32963011]; TKT (BioGRID) [PMID 26344197]; TRIM67 (BioGRID) [PMID 36215168]; TXN (BioGRID) [PMID 26344197]; UCHL1 (BioGRID) [PMID 31536960]; WDR82 (BioGRID) [PMID 26344197].